# TG(24:0/20:4(5Z,8Z,11Z,14Z)/20:3n6)

Organism: Homo sapiens
Source: Harmonizome dataset HMDB Metabolites of Enzymes
Set type: metabolite
Association: protein-metabolite associations by manual literature curation
Measurement: association by literature curation

Genes (34):
CPT1A APOC3 PNLIPRP2 MTTP MOGAT2 CD36 APOA1 PLB1 MOGAT3 CEL PNPLA3 SLC27A1 LIPE APOA5 LPL PNLIPRP1 LIPA APOA4 MOGAT1 APOB PNLIP P4HB APOE LIPG CPT2
CPT1B PNPLA4 DGAT1 LIPF MGLL CES1 DGAT2 CETP LIPC

Link: http://www.hmdb.ca/metabolites/HMDB47473
